mmu-miR-6998-5p
Mus musculus, DIANA-TarBase v9

Targets supported by HITS-CLIP (27):
Atp2a3 C1galt1 Clint1 Dip2b Gatd3a Hgs Hip1r Ice1 Kdelr1 Kdm5c Lif Maml1 Nhsl1 Nol9 Notch2 Rac1 Rictor Rock1 Rrbp1 Sh3bp2 Slc16a6 Slc25a36 Usp44 Wdr26 Zbed6
Zeb1 Zfp800
